# methylglyoxal catabolic process

Organism: Drosophila melanogaster
Source: Gene Ontology annotations
Aspect: biological process
Evidence codes: IBA biological aspect of ancestor; IEA electronic annotation; IMP mutant phenotype; ISS sequence or structural similarity

The chemical reactions and pathways resulting in the breakdown of methylglyoxal, CH3-CO-CHO, the aldehyde of pyruvic acid.

Genes annotated directly (3):
- tzn (tenzing norgay): involved in, IEA; ISS
- Glo1 (Glyoxalase 1): involved in, IMP PMID:29551588
- DJ-1alpha (DJ-1alpha): involved in, IBA

Identifier: GO:0051596
Synonyms: methylglyoxal breakdown; methylglyoxal catabolism; methylglyoxal degradation
Parent terms: is a methylglyoxal metabolic process; is a ketone catabolic process; is a aldehyde catabolic process; is a cellular detoxification of methylglyoxal
